Organism: Homo sapiens
Source: Harmonizome dataset DisGeNET Gene-Phenotype Associations
Set type: phenotype
Association: gene-phenotype associations curated from genetic association studies
Measurement: genetic association by data aggregation from genome-wide association and other genetic association studies

Genes (39):
ABCC9, ADA, ADAMTS10, ADAMTSL2, ANTXR2, ATP7A, CHD7, COL1A1, DCLRE1C, ECM1, FBN1, GATA1, GNPTAB, IDUA, IL2RG, IL7R, KIF11, KIT, LARP7, LIG4, LTBP2, LTBP3, MAPRE2, MMP2, NOTCH2,
NTRK1, PDGFB, RAG1, RAG2, RYR1, SH3PXD2B, SLC45A2, SMAD4, SMARCAD1, TTC7A, TUBB, TYR, UROS, VPS33A

Set: Thick Skin
greater thickness of the outer protective layer of the body (Mammalian Phenotype Ontology, MP_0001200)
Link: https://www.disgenet.org/browser/0/1/0/C0241165
